G12313PD
Homo sapiens, Harmonizome dataset GlyGen Glycosylated Proteins

Link: https://glygen.org/glycan/G12313PD
Set type: glycan
Association: protein-ligand (chemical) associations curated from protein association studies
Measurement: association by literature curation

Genes (50):
- SPARC (secreted protein acidic and cysteine rich)
- LTF (lactotransferrin)
- VTN (vitronectin)
- NAGLU (N-acetyl-alpha-glucosaminidase)
- PIGR (polymeric immunoglobulin receptor)
- SCARB2 (scavenger receptor class B member 2)
- AZGP1 (alpha-2-glycoprotein 1, zinc-binding)
- FBN1 (fibrillin 1)
- LGALS3BP (galectin 3 binding protein)
- PSAP (prosaposin)
- GGH (gamma-glutamyl hydrolase)
- SLC3A2 (solute carrier family 3 member 2)
- GPNMB (glycoprotein nmb)
- AZU1 (azurocidin 1)
- MAN2B1 (mannosidase alpha class 2B member 1)
- CD55 (CD55 molecule (Cromer blood group))
- GBA1 (glucosylceramidase beta 1)
- THBS1 (thrombospondin 1)
- GLG1 (golgi glycoprotein 1)
- MPZL2 (myelin protein zero like 2)
- ACP2 (acid phosphatase 2, lysosomal)
- ASAH1 (N-acylsphingosine amidohydrolase 1)
- DCN (decorin)
- TSPAN3 (tetraspanin 3)
- CLU (clusterin)
- CD276 (CD276 molecule)
- LAMP1 (lysosome associated membrane protein 1)
- LRP1 (LDL receptor related protein 1)
- ADAM15 (ADAM metallopeptidase domain 15)
- ITGB1 (integrin subunit beta 1)
- POSTN (periostin)
- PTGFRN (prostaglandin F2 receptor inhibitor)
- ITGA6 (integrin subunit alpha 6)
- GLA (galactosidase alpha)
- IGSF8 (immunoglobulin superfamily member 8)
- ALCAM (activated leukocyte cell adhesion molecule)
- LAMP2 (lysosome associated membrane protein 2)
- CPD (carboxypeptidase D)
- FN1 (fibronectin 1)
- GOLM1 (golgi membrane protein 1)
- COL14A1 (collagen type XIV alpha 1 chain)
- NAGA (alpha-N-acetylgalactosaminidase)
- ENTPD2 (ectonucleoside triphosphate diphosphohydrolase 2)
- CTSD (cathepsin D)
- MPZL1 (myelin protein zero like 1)
- ITGAV (integrin subunit alpha V)
- BGN (biglycan)
- TM9SF3 (transmembrane 9 superfamily member 3)
- PLXNB2 (plexin B2)
- COL12A1 (collagen type XII alpha 1 chain)
